Organism: Homo sapiens
Source: Harmonizome dataset HMDB Metabolites of Enzymes
Set type: metabolite
Association: protein-metabolite associations by manual literature curation
Measurement: association by literature curation

Genes (34):
LIPE, CES1, MOGAT3, P4HB, MOGAT1, APOE, LIPF, APOC3, PNPLA3, CD36, MGLL, CEL, PLB1, CPT2, APOA5, PNPLA4, LIPA, PNLIPRP1, MOGAT2, APOA1, APOB, PNLIPRP2, PNLIP, CETP, CPT1A,
MTTP, SLC27A1, APOA4, LIPG, DGAT2, DGAT1, LPL, LIPC, CPT1B

Set: TG(18:3(6Z,9Z,12Z)/20:4(8Z,11Z,14Z,17Z)/22:2(13Z,16Z))
Link: http://www.hmdb.ca/metabolites/HMDB53199
